Organism: Drosophila melanogaster
Source: FlyEnrichr library GO Biological Process 2018
Set type: genes annotated to a Gene Ontology biological process

Genes (12):
CapaR, CG42541, Cnx99A, homer, Orai, Rgk1, Rgk2, Rgk3, Stim, stj, stol, Usp2

Gene list: regulation of calcium ion transport (GO:0051924)
